Organism: Homo sapiens
Source: Harmonizome dataset GeneSigDB Published Gene Signatures
Set type: PubMedID
Association: gene-PubMedID associations by PubMedID of publication reporting gene signature
Measurement: association by data aggregation

Genes (16):
- ARHGAP39 (Rho GTPase activating protein 39)
- C19orf12 (chromosome 19 open reading frame 12)
- CCNE1 (cyclin E1)
- ILF2 (interleukin enhancer binding factor 2)
- MRPS18B (mitochondrial ribosomal protein S18B)
- MTX1 (metaxin 1)
- ODC1 (ornithine decarboxylase 1)
- POP4 (POP4 ribonuclease P/MRP subunit)
- PRUNE1 (prune exopolyphosphatase 1)
- PSRC1 (proline and serine rich coiled-coil 1)
- RRP1 (ribosomal RNA processing 1)
- SF3B4 (splicing factor 3b subunit 4)
- TARS2 (threonyl-tRNA synthetase 2, mitochondrial)
- TOP2A (DNA topoisomerase II alpha)
- UQCRFS1 (ubiquinol-cytochrome c reductase, Rieske iron-sulfur polypeptide 1)
- WRNIP1 (WRN helicase interacting protein 1)

Gene set: 16575401-Table3
Study: PMID:16575401
Link: http://genesigdb.org/genesigdb/signaturedetail.jsp?signatureId=16575401-Table3
